# Paresis

Organism: Homo sapiens
Source: DisGeNET, all sources
Class: Disease or Syndrome

Score 0.3 or more (2):
PLAT, BCHE

Score 0.1 to 0.3 (5):
ACTB, DMD, RYR1, SMN1, SMN2

Score below 0.1, mostly text-mined (209):
STMN1, SNRPN, SNURF, ACTA1, DES, SOD1, TPM2, NEB, GAA, LMNA, SI, TPM3, VCP, MGAM, FHL1, PMP22, SGCA, DYSF, ANO5, ACHE, ALB, ETFDH, FLNC, IGFALS, MB,
MYH2, POLG, PABPN1, IMMT, KIF1B, DOK7, BIN1, AQP4, CACNA1A, CAV3, COL13A1, CRYAB, DNM2, FBN1, GFPT1, HLA-DRB1, HMGCR, IGF1, LAMA2, MTM1, MYH3, MYH7, MYH8, PAX7, PIK3C2A,
STIM1, UTRN, BEST1, RAB7A, GNE, ZMPSTE24, ZC4H2, SELENON, ACE2, IFIH1, ACADM, AGL, AMPD1, SLC25A4, AR, ASAH1, BCL2, BMP4, BRCA1, BTF3P11, CAT, CCND3, CFTR, CHRNA4, CLCN1,
CNTF, COL1A2, COL6A2, COL6A3, COX8A, CPOX, CRP, CYP19A1, CD55, DAG1, DMPK, DNAH8, DYNC1H1, EEF1A2, EMD, FABP3, FBN2, FKTN, FES, MSTN, GH1, GJB1, GSK3B, GYG1, HDAC2,
HEXA, HLA-DQA1, HSPB1, IGFBP1, IL2RA, ISG20, KCNH2, LEP, LRP4, MAP6, MET, MIP, MPZ, MT-ATP6, MT-TL1, MT-TM, MUSK, MYBPC1, NOTCH1, NPTX2, NTF3, OPA1, TNFRSF11B, PDK4, PGD,
PKM, PLA2G4A, PPP1R1A, PTAFR, PVR, REN, RYR2, SCN8A, CCL2, CCL18, SGCD, SHBG, SLC18A3, SNCA, SPAST, SPRR2A, SPTBN1, TRIM21, RO60, TP53, TPM1, TTR, VEGFA, CNBP, FGF23,
PLA2G6, TCAP, APLN, COX5A, CYP7B1, MYOT, GTF2IRD1, MAD2L1BP, SLK, MATR3, MRC2, MFN2, HNRNPDL, TRDN, MICU1, NDRG1, STK25, RBCK1, CUL9, SYNE1, SMCHD1, TARDBP, MORC3, MMD, TNPO3,
PRPF6, TOR1AIP1, MCAT, ACAD9, CD274, NOX4, SOST, YARS2, TLR7, TAOK3, PTRH2, MSTO1, TMEM126B, ALS2, SLC5A7, PIEZO2, MTMR14, TNS3, FSD1, TIPE2, WLS, FSD1L, NT5C1A, MYPN, ALG2,
CHST14, ADSS1, COPD, GLDN, HCN1, AGRN, PLEKHM3, PLF, DUX4

UMLS: C0030552
